Disease: autosomal recessive spinocerebellar ataxia 34
Species: Rattus norvegicus
Database: Alliance of Genome Resources disease annotations
Description: An autosomal recessive cerebellar ataxia that has material basis in homozygous mutation in the CA8 gene on chromosome 8q12.1.
Identifier: DOID:0070558
Synonyms: CAMRQ3; CAMRQ syndrome 3; cerebellar ataxia and mental retardation with or without quadrupedal locomotion 3; cerebellar ataxia, impaired intellectual development, and dysequilibrium syndrome 3; CEREBELLAR ATAXIA, INTELLECTUAL DISABILITY, AND DYSEQUILIBRIUM SYNDROME 3; cerebellar ataxia, mental retardation, and disequilibrium syndrome 3
Parent terms: is a autosomal recessive cerebellar ataxia; is a cerebellar ataxia, impaired intellectual development, and dysequilibrium syndrome
Evidence codes: IEA electronic annotation

Associated genes (1):
- Ca8 (carbonic anhydrase 8): implicated via orthology, IEA based on CA8 (Hsa), Ca8 (Mmu)
